GO term: clathrin coat of coated pit
Species: Candida parapsilosis CDC317
Database: Gene Ontology annotations
Description: The coat found on coated pits and the coated vesicles derived from coated pits; comprises clathrin and the AP-2 adaptor complex.
Identifier: GO:0030132
Parent terms: is a clathrin coat; is a plasma membrane protein complex; part of clathrin-coated pit
Aspect: cellular component
Evidence codes: IEA electronic annotation

Genes annotated directly (3):
- CHC1 (clathrin heavy chain): part of, IEA
- CPAR2_400550 (clathrin light chain): part of, IEA
- CPAR2_400430 (clathrin light chain): part of, IEA
